Disease: Seckel syndrome 4
Species: Xenopus laevis
Database: Alliance of Genome Resources disease annotations
Description: A Seckel syndrome that has material basis in homozygous mutation in the CENPJ gene on chromosome 13q12.
Identifier: DOID:0070010
Synonyms: SCKL4
Parent terms: is a Seckel syndrome; is a intellectual disability; is a microcephaly; is a Fetal Growth Retardation; is a Dwarfism
Evidence codes: IEA electronic annotation

Associated genes (2):
- cpap.L (centrosome assembly and centriole elongation protein L homeolog): implicated via orthology, IEA based on CPAP (Hsa)
- cpapp.S: implicated via orthology, IEA based on CPAP (Hsa)
